GO term: regulation of protein localization to plasma membrane
Species: Sus scrofa
Database: Gene Ontology annotations
Description: Any process that modulates the frequency, rate or extent of protein localization to plasma membrane.
Identifier: GO:1903076
Synonyms: regulation of protein localization in plasma membrane
Parent terms: is a regulation of protein localization to cell periphery; is a regulation of protein localization to membrane
Regulates: regulates protein localization to plasma membrane
Child terms with annotated genes: regulation of Golgi to plasma membrane protein transport (8); negative regulation of protein localization to plasma membrane (13); positive regulation of protein localization to plasma membrane (38); regulation of endosome to plasma membrane protein transport (3)
Aspect: biological process
Evidence codes: IBA biological aspect of ancestor; IEA electronic annotation; IMP mutant phenotype; ISS sequence or structural similarity

Genes annotated directly (2):
- AR (androgen receptor): acts upstream of, ISS
- PPARG (peroxisome proliferator activated receptor gamma): involved in, IMP (occurs in endothelial blood brain barrier; has input UniProtKB:K9J4V5; occurs in endothelial blood brain barrier; has input SCARB1) PMID:16530456

Genes annotated directly: involved in, IBA (4):
CAMK2B, CAMK2D, CAMK2G, VTI1B

Genes annotated directly: involved in, IEA (11):
ACTB, CLN3, GBP1, INS, LDLRAP1, MMP14, SIRT6, SPTBN1, VPS4A, ZDHHC2, ZDHHC7

Further genes annotated to more specific terms (50):
KIF5B, EPHA2, EZR, WNT3A, STAC, ARF6, ITGA3, CLIP3, CNPY4, AKAP5, GRIPAP1, WNK4, RACK1, ACSL3, NUMB, CIB1, PKDCC, ITGB1, RAMP3, ZDHHC18, STX4, LYPLAL1, ATP2B4, WNK3, SQSTM1,
ARHGAP44, DAB2, LYPLA1, CNST, NKD2, ZDHHC5, STAC2, ARHGEF16, VAMP4, STAC3, PGRMC1, PPP2R5A, GPER1, PRKCI, VIL1, TNF, WNK1, PLS1, TREM2, TGFB1, DPP10, DSG1, RANGRF, LRRC15, PKP1
